Artemia franciscana: curated Gene Ontology annotations
Source: UniProt-GOA
Evidence codes: ISS sequence or structural similarity

mitochondrial inner membrane (cellular component, GO:0005743)
- COI (Cytochrome c oxidase subunit 1): located in, ISS
- COII (Cytochrome c oxidase subunit 2): located in, ISS
- COIII (Cytochrome c oxidase subunit 3): located in, ISS
- MT-CYB (Cytochrome b): located in, ISS

mitochondrion (cellular component, GO:0005739)
- B1P1W2 (Succinate dehydrogenase assembly factor 2, mitochondrial): located in, ISS

arginine kinase activity (molecular function, GO:0004054)
- ARGK (Arginine kinase): enables, ISS

cytochrome-c oxidase activity (molecular function, GO:0004129)
- COI: enables, ISS
- COII: enables, ISS
- COIII: enables, ISS

mitochondrial electron transport, succinate to ubiquinone (biological process, GO:0006121)
- B1P1W2: involved in, ISS

protein-FAD linkage (biological process, GO:0018293)
- B1P1W2: involved in, ISS
